Organism: Homo sapiens
Source: Harmonizome dataset GO Biological Process Annotations
Set type: biological process
Association: gene-biological process associations from curated gene annotations
Measurement: association by literature curation

Genes (64):
NFKBIL1, NLRC3, FOXJ1, ZNF675, AIM2, TCEAL7, NLRP12, NOD2, UFL1, NLRP3, NFKBIA, CYLD, TRIM37, TLR9, CACTIN, ARRB1, ITCH, DAB2IP, MAP2K5, ACOD1, SETD6, TAX1BP1, FOXP3, CHP1, PIAS4,
USP7, SIRT1, TRIM21, IRAK3, PSMD10, KLF4, OTULIN, CDKN2A, RWDD3, TRAF3, RBCK1, GFI1, ZC3H12A, PARP10, BRMS1, TNFAIP3, PTGIS, ANXA4, CYP1B1, PYDC1, COMMD7, IRAK2, PELI1, COMMD6, NLRC5,
IRAK1, DAP, CDK5RAP3, BMP7, CMKLR1, COMMD1, ARRB2, TUT4, TRIM40, PRMT2, PYCARD, CAT, PKHD1, NFKBID

Gene list: negative regulation of nf-kappab transcription factor activity
Any process that stops, prevents, or reduces the frequency, rate or extent of the activity of the transcription factor NF-kappaB. (Gene Ontology, GO_0032088)
Link: http://amigo.geneontology.org/amigo/term/GO:0032088
